GO term: SUMO activating enzyme activity
Species: Candida albicans SC5314
Database: Gene Ontology annotations
Description: Catalysis of the activation of the proteolytically processed small ubiquitin-related modifier SUMO, through the formation of an ATP-dependent high-energy thiolester bond.
Identifier: GO:0019948
Synonyms: SMT3 activating enzyme; SUMO E1 activator enzyme
Parent terms: is a ubiquitin-like modifier activating enzyme activity
Aspect: molecular function
Evidence codes: IBA biological aspect of ancestor

Genes annotated directly (2):
- CAALFM_CR02770CA (E1 ubiquitin-activating protein): enables, IBA
- UBA2 (E1 ubiquitin-activating protein): enables, IBA
